Kinase: DCLK3 (doublecortin like kinase 3)
Species: Homo sapiens
Database: KEA3, prePPI library
Content: binding partners predicted by PrePPI

Interacting proteins (201):
TRIB3 MAP3K8 ANKRD42 CSNK2A2 PTK6 TSSK4 CSNK2A3 MAP3K12 YWHAQ MAP3K10 MAP3K2 CSNK2A1 NTRK1 RPS6KA4 PAK2 ANKAR ABL1 MAP3K13 ANKRD65 CAMK2A ANKEF1 COBL SIK1 MAP3K14 MARK4
NEK6 KALRN TNNI3K FANK1 PRKCQ RPS6KA3 ANKK1 ANKRD28 LATS2 ROCK1 SRC MAP3K1 RPS6KA1 PRKAR2A DAPK2 GSK3B PKN1 GRK5 STK11 JAK3 RPS6KB1 CAMKK2 MYLK2 BRSK1 MAP3K3
SGK2 CHEK1 ATM ANKRD31 ERBB3 WNK4 AKT1 JAK2 PRKAR2B PRKCD RPS6KB2 TSSK1B CDK5R1 OBSCN GUCY2F MAP3K5 PDPK1 ANKRD63 MAP4K1 CAMKK1 PRKCB CCND1 MAP3K4 RAPGEF3 EGFR
MATK CCNP BCR MAST1 BRSK2 FGFR2 GSK3A STAT1 MAPK14 TRIB1 HIPK4 MAPK3 PAK1 NOTCH4 BUB1B PPP1R16A FEM1C BRCA1 NYAP1 ILK MAP3K7 EP300 MAP2K6 LATS1 SPEG
ANKRD24 PLK3 STK26 NOTCH1 TSSK6 SNRK BMX PRKAR1B ASB14 ANKRD17 PLS3 PRKCA CHUK MAPKAPK2 MAP2K3 MYO3B ANKRD61 PIM1 ANKRD34B RPS6KA2 STK25 PRKCE PRKG1 YWHAE FYN
MAP2K7 STK39 ASB18 KSR1 GRK2 CDK5 PKN3 PRKD3 CDKN2A CDK5R2 PDPK2P PHKG1 ULK2 CDK1 SGK3 CCNB1 PRKD2 PSKH2 NEK8 CNTD1 MAPK8IP3 ALK CAMKV TSSK3 MAPK11
PRKCZ PLK1 AURKA PLEKHH3 EPHB6 MARK2 ASB10 PRKACA LIMK1 MYLK DAPK3 ESPNL MAPK1 MARK3 FES CDK2 PRKAA1 NRK LIMK2 NUAK2 ANKRD37 WNK2 MAPKAPK5 PLK5 IKBKE
PRKAA2 RIPK3 AURKC ASB12 PRKD1 PRKACB PDGFRB PRKCI MAP3K20 PAK4 DMPK ASB15 TESK1 ANKRD55 PRKCG RPS6KA6 ANKS4B NEK9 CDK4 OXSR1 NIM1K RET ESPN PHKG2 STK32C
SRPK2
